# L-selenocysteine biosynthetic process

Organism: Caenorhabditis elegans
Source: Gene Ontology annotations
Aspect: biological process
Evidence codes: IBA biological aspect of ancestor

The chemical reactions and pathways resulting in the formation of L-selenocysteine, an essential component of glutathione peroxidase and some other proteins.

Genes annotated directly (1):
- seld-1 (putative selenide, water dikinase): involved in, IBA

Identifier: GO:0016260
Synonyms: selenocysteine anabolism; selenocysteine biosynthesis; selenocysteine formation; selenocysteine synthesis
Parent terms: is a amino acid biosynthetic process; is a modified amino acid biosynthetic process; is a proteinogenic amino acid biosynthetic process
